Disease: Aicardi-Goutieres syndrome 6
Species: Homo sapiens
Database: GenCC gene-disease validity submissions
Identifier: MONDO:0014007

Genes (1):
- ADAR (adenosine deaminase RNA specific): definitive (autosomal recessive, Ambry Genetics); strong (autosomal recessive, Labcorp Genetics (formerly Invitae)) PMID:23001123 PMID:30692772; definitive (autosomal recessive, G2P) PMID:23001123 PMID:24262145; definitive (autosomal dominant, G2P) PMID:23001123 PMID:24262145; 1 more
